# resistance to chemicals: decreased (fenpropimorph)

Organism: Candida albicans SC5314
Source: Candida Genome Database phenotype annotations

Genes whose perturbation gives this phenotype (14):
- BCK1 (mitogen-activated protein kinase kinase kinase): null, homozygous diploid, classical genetics PMID:20865172
- CAS5 (Cas5p): null, homozygous diploid, systematic mutation set, severely sensitive PMID:20041210
- SRV2 (adenylate cyclase-binding protein): null, homozygous diploid, classical genetics PMID:14506030
- PKC1 (protein kinase C): null, homozygous diploid, classical genetics PMID:20865172
- MKC1 (mitogen-activated serine/threonine-protein kinase): null, homozygous diploid, classical genetics PMID:20865172
- CRZ1 (DNA-binding transcription factor): null, homozygous diploid, systematic mutation set, strongly sensitive PMID:20041210
- CCH1 (Cch1p): null, homozygous diploid, classical genetics PMID:20865172
- MID1 (Mid1p): null, homozygous diploid, classical genetics PMID:20865172
- NRG1 (Nrg1p): null, homozygous diploid, systematic mutation set, strongly sensitive PMID:20041210
- SWI4 (SBF complex DNA-binding subunit): null, homozygous diploid, classical genetics PMID:20865172; null, homozygous diploid, systematic mutation set, strongly sensitive PMID:20041210
- SWI6 (transcriptional regulator): null, homozygous diploid, classical genetics PMID:20865172
- UPC2 (Upc2p): null, homozygous diploid, systematic mutation set, strongly sensitive PMID:20041210; null, homozygous diploid, classical genetics PMID:15590814
- CYR1 (adenylate cyclase): null, homozygous diploid, classical genetics, drug sensitivity of the mutant is enhanced by MDL-12330A and partially rescued by cAMP PMID:14506030
- CMP1 (calcineurin catalytic subunit A): null, homozygous diploid, classical genetics PMID:20865172

Parent terms: is a resistance to chemicals: decreased
